Kinase: mTOR/Mtor
Species: Rattus norvegicus
Database: PTMsigDB
Category: kinase substrate sites curated by PhosphoSitePlus

Substrates and sites (2):
- Eif4ebp1 (eukaryotic translation initiation factor 4E binding protein 1): S64; T45; T36; S82; T69
- Irs1 (insulin receptor substrate 1): S423; S422
